retinol transport
Gallus gallus, Gene Ontology annotations

The directed movement of retinol into, out of or within a cell, or between cells, by means of some agent such as a transporter or pore. Retinol is vitamin A1, 2,6,6-trimethyl-1-(9'-hydroxy-3',7'-dimethylnona-1',3',5',7'-tetraenyl)cyclohex-1-ene, one of the three components that makes up vitamin A.

Identifier: GO:0034633
Synonyms: vitamin A1 transport
Parent terms: is a organic hydroxy compound transport; is a terpenoid transport
Aspect: biological process
Evidence codes: IBA biological aspect of ancestor; IEA electronic annotation

Genes annotated directly (3):
- RBP4 (retinol binding protein 4): involved in, IBA
- RBP4L (retinol binding protein 4 like): involved in, IEA
- STRA6 (stimulated by retinoic acid 6): involved in, IBA; IEA
